regulation of iron ion transport (GO:0034756)
Homo sapiens, miEAA, GO Annotations indirect mature

microRNAs (67):
- hsa-miR-3133
- hsa-miR-4789-5p
- hsa-miR-106a-5p
- hsa-miR-4804-3p
- hsa-miR-139-3p
- hsa-miR-548ah-5p
- hsa-miR-106b-5p
- hsa-miR-6843-3p
- hsa-miR-6790-3p
- hsa-miR-640
- hsa-miR-4801
- hsa-miR-520h
- hsa-miR-19a-3p
- hsa-miR-4802-3p
- hsa-miR-96-3p
- hsa-miR-101-3p
- hsa-miR-340-5p
- hsa-miR-568
- hsa-miR-502-3p
- hsa-miR-3609
- hsa-miR-5694
- hsa-miR-4495
- hsa-miR-520g-3p
- hsa-miR-335-5p
- hsa-miR-4670-3p
- hsa-miR-519d-3p
- hsa-miR-4263
- hsa-miR-5010-3p
- hsa-miR-195-3p
- hsa-miR-501-3p
- hsa-miR-16-2-3p
- hsa-miR-20b-5p
- hsa-miR-595
- hsa-miR-378a-5p
- hsa-miR-582-5p
- hsa-miR-6792-5p
- hsa-miR-186-5p
- hsa-miR-93-5p
- hsa-miR-200a-3p
- hsa-miR-17-5p
- hsa-miR-383-3p
- hsa-miR-6821-3p
- hsa-miR-6079
- hsa-miR-411-3p
- hsa-miR-4537
- hsa-miR-5590-3p
- hsa-miR-95-5p
- hsa-miR-142-5p
- hsa-miR-526b-3p
- hsa-miR-6878-3p
- hsa-miR-491-3p
- hsa-miR-6848-3p
- hsa-miR-1976
- hsa-miR-4796-3p
- hsa-miR-380-3p
- hsa-miR-2113
- hsa-miR-379-3p
- hsa-miR-4731-3p
- hsa-miR-4511
- hsa-miR-888-5p
- hsa-miR-200c-3p
- hsa-miR-1193
- hsa-miR-200b-3p
- hsa-miR-2392
- hsa-miR-3973
- hsa-miR-4524a-3p
- hsa-miR-20a-5p
